ZNF22 (Homo sapiens): relations recorded in curated interaction databases

ZNF22 interacts with ABT1 (BioGRID) [PMID 33961781]; ADARB1 (BioGRID) [PMID 33961781]; APP (BioGRID) [PMID 21244100, 21832049]; BDKRB1 (IntAct/BioGRID) [PMID 28298427]; CBX6 (BioGRID) [PMID 33961781]; CCDC137 (BioGRID) [PMID 33961781]; CCDC140 (BioGRID) [PMID 33961781]; CFTR (IntAct) [PMID 35156780]; CNBP (BioGRID) [PMID 33961781]; DDRGK1 (BioGRID) [PMID 32807901]; DDX21 (BioGRID) [PMID 33961781]; DDX52 (IntAct/BioGRID) [PMID 26186194, 28514442]; DGCR8 (IntAct/BioGRID) [PMID 28514442, 33961781]; ESR2 (BioGRID) [PMID 29509190]; FGFBP1 (BioGRID) [PMID 33961781]; GLI4 (BioGRID) [PMID 33961781]; H1-1 (IntAct/BioGRID) [PMID 26186194, 28514442, 33961781]; H1-2 (IntAct/BioGRID) [PMID 26186194, 28514442, 33961781]; H1-3 (BioGRID) [PMID 33961781]; H1-7 (BioGRID) [PMID 33961781]; H1-8 (BioGRID) [PMID 33961781]; H2AB2 (BioGRID) [PMID 33961781]; H2AB3 (BioGRID) [PMID 33961781]; H2AX (IntAct/BioGRID) [PMID 28514442]; H2BC21 (BioGRID) [PMID 35271311].
ZNF22 interacts with HNF4A (BIND) [PMID 14988562]; HSPA8 (BioGRID) [PMID 32687490]; ILF2 (BioGRID) [PMID 26186194]; ILF3 (BioGRID) [PMID 33961781]; KRR1 (BioGRID) [PMID 33961781]; LIN28A (BioGRID) [PMID 33961781]; LYAR (BioGRID) [PMID 33961781]; MACROH2A2 (BioGRID) [PMID 33961781]; MAGEB2 (BioGRID) [PMID 33961781]; MRPL20 (BioGRID) [PMID 26186194]; MRPL27 (BioGRID) [PMID 26186194]; MRPL30 (BioGRID) [PMID 26186194]; MRPL9 (BioGRID) [PMID 26186194]; MRPS18A (BioGRID) [PMID 26186194]; MYBBP1A (BioGRID) [PMID 33961781]; MYC (BioGRID) [PMID 35013218]; MYCN (BioGRID) [PMID 35013218]; NEIL1 (BioGRID) [PMID 33961781]; NOG (BioGRID) [PMID 33961781]; NOP2 (BioGRID) [PMID 33961781]; NPM1 (IntAct/BioGRID) [PMID 26186194, 28514442, 33961781]; NPM3 (BioGRID) [PMID 33961781]; NUCKS1 (BioGRID) [PMID 35271311]; NUMA1 (BioGRID) [PMID 35271311]; OBSL1 (BioGRID) [PMID 31343991].
ZNF22 interacts with PNMA8A (BioGRID) [PMID 33961781]; PPAN (IntAct/BioGRID) [PMID 28514442, 33961781]; PRDM5 (BioGRID) [PMID 33961781]; PRKRA (BioGRID) [PMID 33961781]; PRR11 (BioGRID) [PMID 26186194]; PRR3 (BioGRID) [PMID 33961781]; RARA (BioGRID) [PMID 26186194, 28514442, 33961781]; RBM19 (BioGRID) [PMID 33961781]; REXO4 (BioGRID) [PMID 33961781]; RNF113A (BioGRID) [PMID 35819319]; RNF4 (BioGRID) [PMID 29180619]; RPL13 (BioGRID) [PMID 33961781]; RPL13A (BioGRID) [PMID 33961781]; RPL14 (IntAct/BioGRID) [PMID 26186194, 28514442, 33961781]; RPL17 (BioGRID) [PMID 33961781]; RPL18 (IntAct/BioGRID) [PMID 28514442, 33961781]; RPL18A (BioGRID) [PMID 33961781]; RPL19 (BioGRID) [PMID 33961781]; RPL23AP32 (BioGRID) [PMID 33961781]; RPL26 (BioGRID) [PMID 33961781]; RPL26L1 (IntAct/BioGRID) [PMID 26186194, 28514442, 33961781]; RPL28 (BioGRID) [PMID 33961781]; RPL3 (BioGRID) [PMID 33961781]; RPL30 (IntAct/BioGRID) [PMID 28514442, 33961781]; RPL36 (BioGRID) [PMID 33961781].
ZNF22 interacts with RPL36AL (IntAct/BioGRID) [PMID 26186194, 28514442, 33961781]; RPL37A (IntAct/BioGRID) [PMID 28514442, 33961781]; RPL4 (BioGRID) [PMID 33961781]; RPL7 (IntAct/BioGRID) [PMID 28514442, 33961781]; RPL7A (BioGRID) [PMID 33961781]; RPLP0 (BioGRID) [PMID 33961781]; RPS10 (BioGRID) [PMID 33961781]; RPS16 (BioGRID) [PMID 33961781]; RPS19 (BioGRID) [PMID 33961781]; RPS2 (BioGRID) [PMID 33961781]; RPS3A (IntAct/BioGRID) [PMID 26186194, 28514442, 33961781]; RPS6 (BioGRID) [PMID 33961781]; RPSA2 (BioGRID) [PMID 33961781]; SNRNP70 (BioGRID) [PMID 29802200]; SRP14 (BioGRID) [PMID 33961781]; SRRM1 (IntAct/BioGRID) [PMID 26186194, 28514442]; SRSF1 (BioGRID) [PMID 33961781]; SRSF3 (BioGRID) [PMID 33961781]; SRSF4 (BioGRID) [PMID 33961781]; SRSF5 (BioGRID) [PMID 33961781]; SRSF6 (BioGRID) [PMID 33961781]; SSRP1 (BioGRID) [PMID 35271311]; SURF6 (BioGRID) [PMID 33961781]; TPM2 (IntAct/BioGRID) [PMID 28514442]; TRA2A (BioGRID) [PMID 26186194].
ZNF22 interacts with WDR46 (BioGRID) [PMID 28514442, 33961781]; YBX2 (BioGRID) [PMID 33961781]; ZBTB2 (BioGRID) [PMID 33301849]; ZBTB47 (BioGRID) [PMID 33961781]; ZC3H10 (BioGRID) [PMID 33961781]; ZC3H3 (BioGRID) [PMID 33961781]; ZNF2 (IntAct/BioGRID) [PMID 28514442, 33961781]; ZNF346 (BioGRID) [PMID 33961781]; ZNF467 (BioGRID) [PMID 33961781]; ZNF48 (BioGRID) [PMID 33961781]; ZNF624 (IntAct/BioGRID) [PMID 26186194, 28514442, 33961781]; ZNF71 (IntAct/BioGRID) [PMID 28514442, 33961781]; ZNF808 (IntAct/BioGRID) [PMID 26186194, 28514442, 33961781].